Organism: Mus musculus
Source: Gene Ontology annotations
Aspect: biological process
Evidence codes: IMP mutant phenotype

Genes annotated directly (2):
- Tmed2 (transmembrane p24 trafficking protein 2): acts upstream of or within, IMP (occurs in liver; has input Srebf2; has input Srebf1) PMID:28797121
- Amfr (autocrine motility factor receptor): involved in, IMP PMID:22863805

Further genes annotated to more specific terms (7):
Paqr3, Pck1, Zbtb7b, Akt1, Insig1, Spring1, Insig2

GO term: regulation of SREBP signaling pathway
Any process that modulates the frequency, rate or extent of the SREBP signaling pathway.
Identifier: GO:2000638
Synonyms: regulation of SREBP-mediated signaling pathway; regulation of SREBP-mediated signalling pathway
Parent terms: is a regulation of cellular response to stress; is a regulation of intracellular signal transduction
Regulates: regulates SREBP signaling pathway
Child terms with annotated genes: negative regulation of SREBP signaling pathway (4); positive regulation of SREBP signaling pathway (3)
